Organism: Gallus gallus
Source: miEAA, miRBase Seed family mature

microRNAs (1):
- gga-miR-6639-5p

microRNA set: ACAGAAC
